Gene list: CRANIOFACIAL REGION
Species: Homo sapiens
Database: Enrichr library TISSUES Curated 2025
Set type: genes or proteins expressed in a tissue or cell type
Resource: https://tissues.jensenlab.org/Search

Genes (11):
SHOX2, CLPTM1, PITX2, BARX1, FGD1, TNIP1, HMX1, LDB2, SUPT3H, VSX1, PITX3
